Organism: Homo sapiens
Source: miEAA, NPInter mature

microRNAs (17):
hsa-miR-133b, hsa-miR-15b-5p, hsa-miR-16-1-3p, hsa-miR-195-3p, hsa-miR-28-3p, hsa-miR-3139, hsa-miR-342-3p, hsa-miR-377-3p, hsa-miR-409-5p, hsa-miR-412-3p, hsa-miR-424-5p, hsa-miR-4644, hsa-miR-497-3p, hsa-miR-503-3p, hsa-miR-7-2-3p, hsa-miR-708-3p, hsa-miR-9-5p

microRNA set: RP3-322G13.5
